Set: DLD-1
Species: Homo sapiens
Database: Enrichr library DepMap WG CRISPR Screens Broad CellLines 2019
Set type: genes whose CRISPR knockout reduces the fitness of a cancer cell line
Resource: https://depmap.org/

Genes (367):
AAAS, ABCB10, ABCG1, ABT1, ACACA, ACD, ACLY, ACOX1, ACTG1, ACTR5, ADAT3, ADNP, AHCYL1, AMBRA1, AMD1, AMFR, ANKRD11, ANKRD40, AP2B1, APC, ARHGEF7, ARID1A, ARPC2, ASH2L, ATG9A,
ATIC, ATP5MG, ATP5PB, ATP5PF, ATP5PO, ATP6V0D1, ATXN7L3, AVEN, BCDIN3D, BET1, BICDL2, BIRC6, BRAT1, BRD2, BRD8, C12orf56, CAD, CAMLG, CARS2, CBLN1, CCDC12, CCDC137, CCDC184, CD2BP2, CDH5,
CDV3, CENPP, CEP152, CHCHD3, CIRSR, CLK2, CLPB, CLUH, COA3, COA5, COA6, COQ5, COX10, COX11, COX18, COX19, COX4I1, COX4I2, COX6B1, CRIPT, CTAGE9, CTNNB1, CTU1, CWC25, CWF19L1,
DARS2, DCPS, DDX19B, DDX28, DDX39B, DHX35, DHX38, DIAPH1, DIDO1, DLST, DNAAF5, DNAJA1, DNAJB6, DNAJC19, DNMT1, DOT1L, DPF2, DPPA2, DPY30, DUS2, EED, EHBP1L1, EIF5AL1, ELOF1, ELOVL1,
EMC2, EMC6, EML2-AS1, ERBB2, EXOC2, FASN, FCGR1BP, FCHO2, FECH, FERMT1, FLII, FPGS, FRG1, FSAF1, FTH1, GABPB1, GADD45GIP1, GART, GATC, GEMIN2, GOLGA6D, GOLGA6L10, GOLGA6L6, GOLGA8R, GON4L,
GPATCH1, GPHRA, GPI, GPR137, GTF3C3, GTPBP10, GTPBP8, H3C1, HAX1, HK2, HNRNPCL1, HNRNPF, HS6ST1, HSPA8, HTRA2, IDH3A, IFNLR1, ILK, INTS12, ITGA4, ITGB5, JHY, KCNJ4, KCTD10, KDSR,
KLHL40, KMT2A, KRAS, KRT6A, KRTAP4-7, LCE1E, LEMD2, LIMS1, LIN52, LST1, LTB4R2, MAP2K7, MCRS1, MED23, MED24, MEN1, MEX3A, MICOS13, MIGA2, MIMS1, MRM2, MRM3, MRPL1, MRPL23, MRPL24,
MRPL30, MRPL37, MRPL44, MRPL46, MRPL48, MRPS17, MRPS2, MRPS28, MRPS30, MSRB1, MT2A, MTCH2, MTERF4, MTG1, MTHFD1, MTRF1L, MTRFR, MTX2, NAGLU, NAMPT, NARS2, NCOA4, NDUFC2, NEMF, NF1,
NISCH, NME6, NOTO, NPIPB5, NRDC, NSRP1, NSUN2, NSUN4, NUDCD1, NUFIP1, NUP188, NUP37, NUP50, NUP58, NXT1, OGDH, OGFOD1, OPA1, OR4A47, OR6C6, OSBPL9, OST4, OXA1L, OXSM, PAICS,
PALB2, PARL, PARN, PCM1, PCNX3, PCYT2, PDCL3, PDE12, PEX1, PEX26, PEX6, PFAS, PFDN4, PGLS, PGM3, PGP, PGPEP1, PIK3CA, PITRM1, PNISR, POLG, PPCDC, PPIAL4D, PPP1CC, PRAMEF17,
PRAMEF5, PRP4K, PRPF39, PSD4, PSPC1, PTAR1, PTCD1, PTDSS1, PTTG1, PUS1, PUS3, PXN, RAB10, RAD54L2, RBX1, REXO2, RFK, RNASEH2A, RPIA, RPL13A, RPL22L1, RPP25L, RPUSD3, RPUSD4, SAMD4A,
SAP130, SATB2, SCO1, SCO2, SEC23A, SEC23B, SERF2, SGPP1, SHLD1, SKIC2, SLC20A1, SLC25A28, SLC2A1, SLC39A10, SLC3A2, SLC7A1, SLX9, SMAD7, SMG8, SOX10, SP2, SPRING1, SREBF1, SSB, STIP1,
STT3B, TAF12, TAF13, TAF1A, TAF4, TAX1BP1, TBL1XR1, TCEA1, TCF7L2, TEFM, TFG, THUMPD1, TIMM17A, TIPRL, TMED10, TMEM167A, TMEM240, TMEM242, TNPO1, TNS3, TOMM70, TPM4, TRAPPC2L, TRIM49C, TRIP6,
TRIT1, TRMT1, TRMT10C, TRMT2A, TRMT6, TRNP1, TRUB2, TUBA1A, TWF1, TXN2, UAP1, UBA6, UBE2G2, UBE2Q2P16, UBE2Z, UGP2, UMPS, UQCC1, UQCC2, UQCC3, UROS, USE1, UTP6, UXS1, VDAC1,
VPS72, WARS2, WDR54, WDR59, WDR83, WDR83OS, XPOT, YAP1, YME1L1, YWHAZ, ZFR, ZNF106, ZNF133, ZNF335, ZNF506, ZNHIT1, ZNRD2
